Organism: Sus scrofa
Source: miEAA, miRBase Family precursor

microRNAs (3):
- ssc-mir-92a-1
- ssc-mir-92a-2
- ssc-mir-92b

microRNA set: mir-25
